# F2R

Organism: Homo sapiens
Source: Harmonizome dataset Pathway Commons Protein-Protein Interactions
Set type: interacting protein
Association: protein-protein associations from low-throughput or high-throughput protein-protein interaction data
Measurement: association by data aggregation

coagulation factor II (thrombin) receptor. Coagulation factor II receptor is a 7-transmembrane receptor involved in the regulation of thrombotic response. Proteolytic cleavage leads to the activation of the receptor. F2R is a G-protein coupled receptor family member. [provided by RefSeq, Jul 2008] (NCBI Entrez Gene Database, 2149)

Genes (47):
MAP3K1, DNM2, CAPN1, GNAQ, RHOB, SNX1, GNA14, RBPJ, GNAI2, MMP1, GNAT1, F2, DNM1, GRK3, GNA15, GNA13, ATP13A2, F7, PRTN3, TMED2, RHOC, SNX2, UBC, PLG, MAPK3,
PDCD6IP, ITGAV, CHMP4A, GRK2, CHRD, CXCR5, F3, CAV1, F2RL2, CTSG, PROCR, AP3D1, FLOT2, GNG2, GNA12, GNB1, GNA11, GPRASP1, MAPK1, RBPJL, RHOA, ELANE

Link: http://www.ncbi.nlm.nih.gov/gene/2149
